Organism: Homo sapiens
Source: ChEA3 tissue library, other lower GI
Content: genes co-expressed with the factor in samples of this tissue

Co-expressed genes (300):
SPATA7, RAD51B, ZDHHC15, RGR, ZNF286A, MICU3, USP46, ZNF252P, NLGN1, BEND6, RIC8B, LINC02898, OR11A1, ERCC6L2, ZNF678, TCF4, SMAD5, ASB4, STK3, AP000866.1, PRDM6, RPS4XP5, ATRX, CIBAR1, CFL1P1,
ZNF781, DYNC2H1, CPED1, TECRL, LECT2, ZNF519, AL596220.1, HEMK2, PYGO1, UGGT2, SLFN12, TUT4, GGNBP1, ZNF254, TCF12, RP11-749H20.3, TEX10, ATXN1, TAS2R64P, KATNAL1, ZNF84, APLF, BNIP3P40, SPATA6, POFUT3,
PDS5B, PCNX4, TAS2R19, WDR41, AC000367.1, INPP5F, EXOG, ZNF280D, NUDT13, ZNF680, ZNF81, FZD3, ZPBP2, CNOT4, ARHGAP28, KLHL7, MIB1, TAS2R31, ZNF658, PRDM5, ZNF93, RP11-342L8.2, ZNF37A, WFDC11, ST6GALNAC3,
CPLANE1, CRYZP1, PRKD3, MMP16, USP13, DTWD1, ZNF181, ARL14EP, CDH12P2, PUS7L, TAS2R15P, ZNF627, GOPC, CCDC88A, ZNF43, KIAA1586, CEP170, KRABD5, TTC3, ZNF484, ZNF354C, USP37, HACE1, DELEC1, TRAPPC3L,
CAPS2, ZNF709, FANCM, G2E3, DDHD1, HACD4, LRP6, TRPS1, FGF1, EEF1AKMT2, TPH2, TMEM106B, CDK14, RP11-780M14.1, TEX35, ZNF260, PMS1, MTNAP1, TAS2R14, HTRA4, KCNV1, CLOCK, PRTFDC1, IQCF3, TPRXL,
ZNF510, MRPS30, RSPRY1, PRKD1, FRS2, POTEC, NXNL2, TMEM218, FER, MATR3, PFN1P2, AC073052.1, FANCB, SESN3, TAS2R30, QSER1, ADAMTS19, ZNF148, ZFP1, ZNF480, SMC6, TRDMT1, SSBP2, WDR35, RO60,
ZNF195, RP1-130L23.1, SMARCA1, CPN2, TET1, KLHL11, LRFN5, ST6GAL2, ATF2, HECTD2, GLRB, DZIP1, ACSS3, MTF2, SUV39H2, TRA2B, ABI2, KLF12, CACHD1, TAF2, ZFYVE16, ICE2, FLRT2, ZNF420, TET2,
RNF138, CH17-64J14.4, CTTNBP2, ZNF214, PPM1D, GYPB, LDAH, RNMT, CCDC14, DIS3, RP11-673D15.7, PCM1, CEP85L, ZNF594, ALG10B, ZNF441, RP1-290F12.3, EPHA6, ZNF233, ZNF451, POGLUT2, PCDHB5, TSNAX-DISC1, CCDC169, RUNX1T1,
C1GALT1P1, RP11-536C10.3, RP11-29O13.1, ZNF287, KRR1, IFNW1, RPL7L1P10, ZSCAN12, RP11-453N18.1, GYPE, GXYLT2, ZCCHC7, PTPN4, PTEN, ZNF717, KIAA0825, ZNF638, ZFP69B, TSBP1, GABPB1, FAM120C, SYCP2L, ATM, PTBP2, PARP11,
RIF1, PACRGL, PHF6, SLC39A10, DYNAP, PXYLP1, SHOC1, CYP46A1, RCBTB2, GMPS, XPO4, TRMT5, ZMYM2, DCP2, SMARCAD1, PURG, PRICKLE1, ANO4, HAUS6, OSBPL8, ZMYM1, PCDH15, ZNF334, RP11-493G17.4, PIBF1,
AC002400.1, ZNF670-ZNF695, ZNF730, KCNIP4, GCSAML, CFAP69, RP11-484L7.2, PPIP5K2, ADAM22, PIAS1, ZNF644, PTAR1, GLIPR1L1, SOHLH2, ZNF85, SHPRH, SRD5A1, PDE6C, RFTN2, PIAS2, GPRASP3, ECM2, PABPC4L, CCDC7, ANGEL2,
MSANTD4, POLE2, HSF2, INVS, CLN5, INSL4, ATPSCKMT, GNPDA2, GPR137C, ATF7IP, U2SURP, TRIM33, SCN2A, RP11-75A9.3, TRIM4, CSMD1, ADAMTS12, TMEM237, MON2, KANSL1L, MOXD1, BRWD1, ZFP28, BNIP3P10, RP11-568G11.4

Transcription factor: ZSCAN23 (zinc finger and SCAN domain containing 23)
